Organism: Drosophila melanogaster
Source: GTRD 18.06
Method: at least one ChIP-seq meta-cluster of the factor in the promoter, -1000 to +100 bp from the transcription start site

Bound genes (590):
ABCB7, ACC, ACOX1, Aduk, Aef1, AIMP1, AlaRS-m, Alg12, Alg13, alpha-Man-Ib, AP-1sigma, AP-2alpha, Arl1, Arl2, Arl8, Arp3, asRNA:CR11538, asRNA:CR43629, asRNA:CR44169, asRNA:CR45874, asRNA:CR46070, Asx, Atg18a, ATPsynC, ATPsyngamma,
ATPsynO, aurA, aux, ball, barc, bark, bcd, Bet3, betaggt-I, Blos2, boca, brm, brn, Bruce, brun, BRWD3, bys, Cad87A, caly, cana, Ccdc114, CCT4, Cdc16, Cdc6, Cdk2,
CG10336, CG10338, CG10341, CG10383, CG10428, CG10543, CG10602, CG10674, CG10903, CG11035, CG1105, CG11050, CG11110, CG11362, CG11583, CG11970, CG12054, CG12134, CG12818, CG12935, CG1309, CG1316, CG1354, CG13876, CG13896,
CG13926, CG14043, CG14543, CG14561, CG14693, CG14881, CG14966, CG15011, CG15356, CG15362, CG15390, CG15484, CG1632, CG16779, CG16888, CG17202, CG17271, CG17597, CG17806, CG17977, CG1965, CG2006, CG2182, CG2211, CG2321,
CG2519, CG2614, CG2747, CG2811, CG2889, CG2993, CG30020, CG30120, CG30379, CG30427, CG3045, CG30496, CG31211, CG31301, CG31388, CG31441, CG31460, CG31516, CG31522, CG31638, CG31650, CG31751, CG31759, CG31908, CG31917,
CG31922, CG32069, CG32075, CG32176, CG32221, CG32276, CG32486, CG32533, CG3281, CG33169, CG33170, CG33230, CG33298, CG3358, CG33995, CG3408, CG34163, CG34164, CG3420, CG34345, CG3589, CG3594, CG3609, CG3638, CG3760,
CG42379, CG4238, CG42380, CG42381, CG42496, CG42497, CG42726, CG42727, CG42837, CG43367, CG4360, CG43658, CG43739, CG44000, CG44001, CG4424, CG44242, CG45069, CG45101, CG4611, CG46311, CG46319, CG4854, CG4887, CG4896,
CG5080, CG5359, CG5382, CG5439, CG5704, CG5776, CG6153, CG6180, CG6254, CG6321, CG6664, CG6686, CG6693, CG6707, CG6712, CG6766, CG7071, CG7289, CG7352, CG7601, CG7656, CG7728, CG7878, CG7950, CG7987,
CG8010, CG8159, CG8176, CG8202, CG8237, CG8243, CG8314, CG8320, CG8611, CG8728, CG9044, CG9135, CG9240, CG9380, CG9588, CG9667, CG9951, Charon, Chchd2, chic, CHMP2B, CIA30, CkIIalpha-i3, cmet, Cmpk,
cni, cno, Coq4, Coq9, coro, COX5A, COX7A, COX7AL, COX8, cpa, Cpsf160, CR33222, CrebB, csw, Cul3, Cyfip, cyp33, Daxx, Dci, dco, DEF8, defl, Der-1, dgt3, DhpD,
Dhrs4, DnaJ-1, DppIII, DUBAI, Dus1, ebi, egg, eIF3b, eIF4A, EMC6, eRF1, eRF3, ERR, Ets97D, Exo84, Faf2, Fas1, FBgn0010812, FBgn0015393, FBgn0021818, FBgn0035416, Fbxo42, Fitm, Fkbp39, form3,
frc, fzy, Gdap1, Gdi, gem, Gen, Gga, Gk1, glo, GluProRS, Gnf1, goe, Grip71, Hacd1, Herc4, His2Av, Hmbs, Hpf1, Hr96, Hs2st, Hsc20, htk, HtrA2, hts, idc,
Idh3b, IFT43, Ilk, InR, IntS12, IntS14, Jarid2, jet, JhI-21, JMJD6, kay, Kdm3, l(2)05714, l(2)gd1, l(2)k01209, Lamtor2, Lar, larp, Lcp9, lectin-24Db, Lerp, lig, lilli, Lipt1, Lkb1,
lncRNA:CR42657, lncRNA:CR43686, lncRNA:CR43857, lncRNA:CR44503, lncRNA:CR44895, lncRNA:CR44966, lncRNA:CR44986, lncRNA:CR44994, lncRNA:CR45277, lncRNA:CR45463, lncRNA:CR46257, lncRNA:CR46258, lncRNA:roX1, LRR, lva, LysB, M1BP, mad2, maf-S, mago, mam, Mcm2, MCU, MED10, MESR4,
Mettl14, mIF2, milt, mir-4949, mir-995, Mitofilin, MME1, Mnt, mRpL11, mRpL13, mRpL24, mRpL35, mRpL47, mRpS11, mRpS14, mRpS18A, mRpS33, mRpS34, mRpS35, msk, msl-1, Mst36Fa, Mt2, MTA1-like, MTPAP,
mtSSB, mus301, Muted, N, Naa15-16, Nab2, Nadk2, NaPi-III, nbs, NC2alpha, ND-75, nej, nemy, Nf-YA, NitFhit, Nnk, Noc1, nocte, nom, Non3, Not1, nrv2, Ns1, Nt5c, NTPase,
nudE, Nup205, Nup44A, nxf4, Obp99b, orb, Ostgamma, OXA1L, p53, PAN2, PAN3, PAPLA1, Parg, park, pasi2, Pask, Patronin, Pc, pch2, PDCD-5, Pdhb, pelo, Pex11ab, Pfdn2, Pgant35A,
Pgant6, Phf5a, PhKgamma, Phm, phu, PICK1, pico, PIG-M, PIG-P, PIG-Z, pit, Pka-C1, Plap, plx, PNKP, Polr1C, Polr3F, Polr3H, Ppcdc, Ppt2, pre-mod(mdg4)-AA, pre-mod(mdg4)-AB, pre-mod(mdg4)-AD, pre-mod(mdg4)-AE, pre-mod(mdg4)-C,
pre-mod(mdg4)-E, pre-mod(mdg4)-N, pre-mod(mdg4)-O, pre-mod(mdg4)-U, pre-mod(mdg4)-V, pre-mod(mdg4)-W, pre-mod(mdg4)-X, pre-mod(mdg4)-Y, Prosalpha3, Prp19, px, PyK, Rab23, Rab26, RabGGTa, RagA-B, Rala, RanGAP, ranshi, Rap1, Rbbp5, Rbsn-5, Reps, Rfx, Rh4,
Rh5, RhoGAP71E, rig, RIOK1, RN-tre, ro, RPA1, Rpe, RpL17, RpL18A, RpL22, RpL3, RpL7-like, Rpp14a, Rpp14b, RpS10a, RpS11, RpS20, RpS23, RpS3, RpS5a, RpS6, Rpt3R, rswl, Rtnl1,
Sans, Sar1, SC35, scaRNA:MeU5-G38, SCCRO3, Scgbeta, Scox, ScpX, Sec23, Sec61alpha, SelT, SerT, Setx, Sfmbt, Sfxn2, sgll, SH3PX1, shg, Sirt2, sky, Sld5, snoRNA:Me18S-C1096, snoRNA:Or-aca2, snoRNA:Psi18S-1295, snoRNA:Psi28S-1232,
snoRNA:Psi28S-2562, snRNA:U6:96Ac, Snx3, Sos, sowah, spict, spn-A, Spt, Spt20, Srg3, Srp54k, Srp9, sti, sturkopf, superdeath, Surf4, SuUR, Svil, Sxl, syd, T48, Tak1, Targ3, tau, Tbcc,
Tbp, Tcs5, Tcs6, Tfb5, Tim10, Tlk, Tmem18, Tmtc3, Tmtc4, Tom70, Top1, tos, Tpr2, Tpst, tral, TRAM, trc, trem, Trmt112, tRNA:Val-CAC-1-1, Trs33, Tti1, TTLL15, TyrRS-m, Uch-L5,
Ufd1, Ugt316A1, ush, Usp47, VhaM9.7-b, vig, Vps13, Vps2, vsg, wde, Wdr33, Xpac, yata, zf30C, ZnT86D

Factor: Q9U9D0
